Disease: inflammatory bowel disease 16
Species: Xenopus tropicalis
Database: Alliance of Genome Resources disease annotations
Description: An inflammatory bowel disease that has material basis in variation in the chromosome region 9q32.
Identifier: DOID:0110896
Synonyms: IBD16
Parent terms: is a monogenic disease; is a inflammatory bowel disease
Evidence codes: IEA electronic annotation

Associated genes (1):
- tnfsf15 (TNF superfamily member 15): implicated via orthology, IEA based on Tnfsf15 (Mmu)
